Organism: Homo sapiens
Source: Probes & Drugs

Targets (6):
- DAPK3 (death associated protein kinase 3): biochemical pActivity 5.4
- FLT1 (fms related receptor tyrosine kinase 1): biochemical pActivity 5.5
- LRRK2 (leucine rich repeat kinase 2): biochemical pActivity 7.2
- PDPK1 (3-phosphoinositide dependent protein kinase 1): biochemical pActivity 7.22; cellular pActivity 7.22
- PRKD3 (protein kinase D3): biochemical pActivity 6.8
- RPS6KA3 (ribosomal protein S6 kinase A3): biochemical pActivity 6.3

Compound: PD005768
